TG(18:3(6Z,9Z,12Z)/20:1(11Z)/22:4(7Z,10Z,13Z,16Z))
Homo sapiens, Harmonizome dataset HMDB Metabolites of Enzymes

Link: http://www.hmdb.ca/metabolites/HMDB53004
Set type: metabolite
Association: protein-metabolite associations by manual literature curation
Measurement: association by literature curation

Genes (34):
- APOA1 (apolipoprotein A1)
- APOA4 (apolipoprotein A4)
- APOA5 (apolipoprotein A5)
- APOB (apolipoprotein B)
- APOC3 (apolipoprotein C3)
- APOE (apolipoprotein E)
- CD36 (CD36 molecule (CD36 blood group))
- CEL (carboxyl ester lipase)
- CES1 (carboxylesterase 1)
- CETP (cholesteryl ester transfer protein)
- CPT1A (carnitine palmitoyltransferase 1A)
- CPT1B (carnitine palmitoyltransferase 1B)
- CPT2 (carnitine palmitoyltransferase 2)
- DGAT1 (diacylglycerol O-acyltransferase 1)
- DGAT2 (diacylglycerol O-acyltransferase 2)
- LIPA (lipase A, lysosomal acid type)
- LIPC (lipase C, hepatic type)
- LIPE (lipase E, hormone sensitive type)
- LIPF (lipase F, gastric type)
- LIPG (lipase G, endothelial type)
- LPL (lipoprotein lipase)
- MGLL (monoglyceride lipase)
- MOGAT1 (monoacylglycerol O-acyltransferase 1)
- MOGAT2 (monoacylglycerol O-acyltransferase 2)
- MOGAT3 (monoacylglycerol O-acyltransferase 3)
- MTTP (microsomal triglyceride transfer protein)
- P4HB (prolyl 4-hydroxylase subunit beta)
- PLB1 (phospholipase B1)
- PNLIP (pancreatic lipase)
- PNLIPRP1 (pancreatic lipase related protein 1)
- PNLIPRP2 (pancreatic lipase related protein 2 (gene/pseudogene))
- PNPLA3 (patatin like domain 3, 1-acylglycerol-3-phosphate O-acyltransferase)
- PNPLA4 (patatin like domain 4, phospholipase and triacylglycerol lipase)
- SLC27A1 (solute carrier family 27 member 1)
